Organism: Homo sapiens
Source: Harmonizome dataset CCLE Cell Line Gene Expression Profiles
Set type: cell line
Association: gene-cell line associations by differential expression of gene across cell lines
Measurement: gene expression by microarray

High expression (687):
CNGA3 SRRM4 ZIC3 NEUROG2 RASL11B TBKBP1 CHAT SLC6A15 LRATD1 CLVS2 SSTR2 ENOX1 MTCL3 MEIS1 NTRK1 ZSCAN29 PCGF1 COA7 WDCP UBE2O MMD ADAM1A ZNF510 NHLH2 GINS3
ACVR2B THSD7B MSI1 NBAS LINC02078 CNTN2 FAM162B CRHR1 WFIKKN2 EBF3 CHRNB4 RAMP2 KCNG1 PHOX2B HROB ZBTB18 ARF2P SHF SMAD9 SMG8 LOC100379224 KLHL25 ZSCAN2 ZSCAN9 BICD1
ZNF667 BRD2 ZNF660 TSPAN18 NMT1 XPO5 GPR19 TLX2 CRYGD HOXD3 ALYREF TLK2 FBLL1 PIK3C3 BRCA1 SART3 USP46 DCHS1 GPATCH8 ZNF610 ZNF605 ZKSCAN2 GPRIN1 HDAC2 SMIM8
VEZF1 DCAF7 BRAP ADCYAP1R1 AMER3 GABRB3 DHX40 ZNF84 SYNCRIP STXBP4 DCLK3 LRRC37A5P RUNX1T1 HNRNPA0 LOC100128361 MTNAP1 RPL38 LINC01963 EYA2 TMOD2 COA3 SYN2 MAB21L1 NEUROD1 MCRIP1
CDC7 USP45 WASF1 ZNF638 CHRNA3 GPC2 SOX12 GJC1 LHX9 DHX8 CHRNA5 COIL OLFM1 UNK LOC90784 CAMKV MTMR4 TRIM67 HNRNPU RABEPK HACD3 CEP68 NOL11 C14orf132 E2F3
TRBV25-1 NEXMIF INKA2 TICRR LUC7L GREB1L DDX20 NCAN MAPK7 SCN3B FNDC5 TSPYL4 MAPKAPK5 RBMXL1 BSN ZNF10 NSL1 ZSCAN12 SHPRH TNMD BRIP1 KANSL1 MTX3 ZNF124 DDX1
MMD2 SYTL4 EFTUD2 VANGL2 SPMIP4 PTCH1 SNRPE ZKSCAN7 CHD3 GPR26 ATP2B3 ELAVL2 RCOR2 GFRA2 CNTLN SLC6A2 AFDN PREP GKAP1 MARK1 LRCH1 MAD2L1BP KCTD2 CEP85L PRR3
EP400 ZNF445 ANTXR1 TSTD2 LRRTM2 AARS2 RBM8A PTBP2 NGRN APBA1 MGC16142 KCNH1 H3-3B SSBP3 NME1 SERBP1 CRYBG3 ZNF781 C12orf43 SPAG9 TRIM13 SPOP NHLH1 ALKBH2 MAGOH
NNAT HAND1 SHD ELAVL4 URB2 ZNF577 ZNF268 TULP4 ZNF286A ZYG11B ARL4D UNG SNRNP35 OR2J2 ZNF559 AP3B2 HEATR6 CSTF2T KIF21A PELI2 HDAC5 RNF157 LDAH CEP120 LCMT2
GABPB1-IT1 HAND2-AS1 ESRRG PDE1A SLC29A4 KCNB2 SIX3 TIAM1 ATP2A2 UBTF ST6GALNAC5 BCLAF1 ZFTA FRMPD1 SLC18A3 LYSMD4 CRMP1 ZFHX2 MBTD1 LOC400692 MYCN ACADL SLC26A10P DKFZp434L192 NBEA
ARID2 PHF21B AGPAT4-IT1 DYRK2 MAB21L2 ZNF501 NSF TOMM20 SORCS1 FXYD6 ZNF629 CENPO POPDC1 BPTF ZNF140 NUP107 LINC01561 FAXC ATXN7L3B MPP2 ZKSCAN8 RBMS3 NUMBL BLM CEP44
H3C7 PCDH8 LINC02210 TSPAN11 MEX3A ZNF197 ZNF189 DRAXIN LOC646903 SRSF7 KREMEN1 TBC1D30 HRK GLCE METTL13 AMH EYA1 TIMELESS AKNAD1 TSC22D2 CNTFR SPHAR DLG4 DET1 FRRS1L
CCNJ ZNF462 RADIL MED13 H2BC9 SRSF1 ZNF428 GPR83 ZBTB46 ZNF609 KBTBD6 MFAP1 TMEM169 MYCNOS ARHGAP36 TAF7 KNTC1 VASH2 PRL WDR82 EYA4 ZNF491 TET3 ZNF502 FAM171A1
SBNO1 ARK2C SATB1 TNPO1 TMEM151B CDC42EP4 PHOX2A USP8 TBP CEP83 RBM15B AANAT PCDHAC2 KCMF1 LOC100130219 CSNK1G3 THUMPD2 PLPPR1 MRPL27 CAND1 EID1 TAS2R13 TGIF2 XPO1 ZDHHC17
LSAMP LOC283731 MFAP4 ADAMTS8 KCNT2 ZNF669 JPT1 PWWP2A CCDC3 ZNF644 HAND2 HSF2 NUP85 ZBTB5 TARS3 GDAP1L1 LRRC55 DTX3 SCN5A LOC100507194 ATOH8 CCDC77 ZNF749 IGDCC3 LINS1
TRMT61B ZNF300 RBFOX3 SPSB4 SCAND3 MYRIP DTL GTF2H5 ZNF695 TAFA5 CERK SLC24A2 ZNF783 FBXO21 NDUFAF4 SYNGR4 PARP6 IRAK1BP1 PRPF38B RYR2 PTAR1 NUP153 HDX SYT1 TCP1
NISCH RPS23 ZBTB39 SIX2 CCT4 RFX7 SCAPER NYNRIN ZNF891 CECR2 RIMS3 ZNF512 ZEB1 FBXL7 APPBP2 SEZ6L AKIRIN2 PPP1R17 EXO1 SCG3 DCAKD TMEM121B DANCR ZSWIM6 CEP95
UTP20 RALGDS TWIST1 SETMAR CYYR1 CACNA1B KLHDC8A HPCA PXMP2 SOX11 RNF111 RUNDC3A CENPF PPP1R14A BCL9 IPO9 STARD9 ZNF260 RIPPLY2 TIAM2 CZIB PPM1D ACP1 CBX2 MEX3B
ETAA1 AFDN-DT KPNB1 POP1 SHISA6 GMNN FRZB COG2 MAST1 NFIB ARL16 MLLT11 MGC16275 INTS2 FSTL4 ZNF528 SRP68 BCCIP AADAT RBSN NFYB RNF20 ZNF678 RSRC2 ABCF1
ZNF8 INSM2 MCC PPM1E FAM161A CHRNA10 PTH TBCC CCDC177 FYN H3C3 ADAMTS20 AACSP1 NAA25 HS3ST4 EIF4ENIF1 FBXO5 STMP1 PTCD3 MARCHF11 FBXO10 ELAVL1 ICE2 SRSF12 DPYSL4
SNAI1 SPTBN2 C1QTNF4 PAPSS1 RARS2 ZNF606 WASF3 ZNF248 DISP3 NDRG4 ZNF555 LY6S-AS1 DAND5 HNRNPA3 CPLX2 NT5DC2 DRD2 TIGD6 ASTN2 CRACD PDE2A B3GALT2 XPR1 SLAIN1 RPL31
LHFPL4 KCNC1 SAP30BP LUC7L3 TBCD BTF3L4 PAPOLG FAM163A MSH4 TTC28 ANP32A TCF12 WIZ DDX42 PIAS1 SAFB OPRK1 RNF2 ZNRF3 SMAD4 RNF112 DHX57 BEND4 RSBN1 SETBP1
MAGI1 SLC39A10 SCAMP5 ATP6V1G3 DYNLT1 SUPT7L HTR3A ALMS1 MAGI3 ZNF71 SUV39H2 CCDC43 ZNF292 CCM2L HELZ FGFBP3 TRMT13 BCL7A ZNF592 NFIA ANAPC7 POU6F1 ZNF583 UBE2N SRSF6
TET1 CDK5RAP3 ZNF646 CLK2 PLPPR3 PRSS12 MYEF2 FUBP1 CDK19 ANKRD40 TBL1Y CENPU CDH7 PGF SIAH3 ERCC6L2 H3C11 RNF34 THAP9 PFAS NKAIN1 TRIM36 PSMC3IP SCAF11 SYT14
ZNF253 IFNA5 KIF3C NELL2 SMARCAD1 MTERF2 PCLAF BEND3 PRC1 ACTN2 TMEM108 FIMP1 CASP8AP2 SLITRK1 PCLO TAF1A EGFLAM SLC35F1 TMEM181 MTF2 ATP1A3 GPR173 DACH1 RPAIN NDUFA6
ZNF222 GLI2 CHST2 CSRNP2 TLX3 PUS3 PDCD7 GRM2 ATXN7L2 LOC401176 ATP6V1G2 ZNF234 CHRNA1 RAD54L2 CITED1 NRSN1 FAM184A HCN4 PLPPR4 ZNF551 TAFA4 RHBDL3 PSMC5 DAXX RSAD1
FNBP1L LDHAL6B GALNT17 TEX26 MAML3 DDX55 IL11RA ARPP19 JPH4 GAREM2 ZBED4 CDK4 APBA2 NARF ORC1 DCTN1 CHRM2 ITPKB PDZD4 RALYL TTTY15 C11orf58 GUCA1A CBX8 DGKE
ZNF627 MAGI2-AS3 UBE2Q1 CORO2B LIX1 MSH6 ALG9 NCS1 STAC PAX1 GPR75 SUGT1P3

Low expression (541):
GPR108, AA06, TMEM69, HMGCL, PSORS1C2, CAP1, CHI3L2, KIAA1671, PTGDS, CTF1, PAFAH2, KIFC2, IL37, TIFAB, TDRD7, HOXB3, LOC100505710, LHPP, OR8G1, MLN, SDF4, MTHFSD, NOTCH2, DPH6, PACS1,
LGALS12, RILP, CPTP, SLC39A5, HSPB3, TTC21A, GALE, HLA-C, HRCT1, GUCA2A, PIK3R6, TRARG1, ABTB1, UCA1, S100A11, STXBP2, RABGAP1L, GH2, KLF2, MT2A, ELOVL1, TMEM270, PIGV, RBP5, HLA-B,
KRT74, GPHB5, ANXA7, CSRP1, PSME1, SLC66A1, SPDYE1, FAM111A, HLA-F, AKR7A3, APOL2, CSNK1G2-AS1, GSDMD, LSP1, MAP4K2, ISM1, NIM1K, PSAPL1, ADIPOQ, YIPF2, POLD4, CD300C, ADPRS, NTN5, COX4I1,
TLX1, NIPAL3, KLK11, HDAC1, PSMD5, CXorf38, VASP, CCDC146, ACBD4, HPS1, DYRK4, NPC2, ATP13A5, LRP10, CMPK1, RHBDL1, AP1G1, ZDHHC24, S100A10, CARINH, NEAT1, DHRS1, MROH1, PCDHGA1, FAM199X,
PIPOX, LELP1, CAPZB, TRAPPC3, FUT7, CPLANE2, RER1, LASP1, DUSP22, CFLAR, CDYL, ZNF296, GPATCH3, CXXC1P1, OVOL1, KLHL36, LCE3D, IHH, MYL5, PEX14, ATP5IF1, NADK, GPN2, KLHDC7B, NECAP2,
TRIM38, UPK1B, TUBA4B, PNPLA2, SDHB, TMEM87B, TAP2, CHMP1A, LMX1A, PPIE, FUCA1, IRF1, PITPNM1, TNNI3, STX4, LOC100507562, ACTR3, LOC100129935, TRIM66, SLFNL1, ARHGAP1, GADD45B, EFHD2, KLK8, IL1RN,
DENND3, ANXA11, ESYT2, MYL12B, TNFRSF9, ONECUT1, HDAC10, MRPS15, NOX1, SPP2, CYP4F12, LOC284561, EFCAB14, SELP, ORAI3, CAPN11, PPP1R35, ZNF276, AMPD3, CHIA, WWP2, LOC286178, IL36G, NFS1, KRT78,
MYC, IDH1-AS1, MACROD1, MYL7, SMPDL3B, DDOST, SPATA2L, LHB, TRADD, TRPV4, EDEM2, PPCS, ALDH1A2, CTRC, TSPAN10, LOC645188, CYB561A3, TMEM234, DYSF, MDGA2, PRG3, MED8, LINC02878, SMIM12, LRRC46,
HLA-J, IGF1, PGGHG, RIN1, C11orf21, PEX10, HSPA1L, FBXO33, TSLIG1, JADE2, RNPEP, IDNK, TYROBP, UBXN6, ZPBP, LOC221122, IRF3, MLH3, LMOD2, ZDHHC8BP, PRKACG, ACTN3, KRTAP10-11, C12orf42, MOGAT3,
TCP10L, RHBDF2, FOXJ2, LRAT, ZNF524, GJD3, LOC100499194, TAP1, NFE2, ABHD14B, IMPA2, MUL1, CCDC24, POFUT2, TMEM252, GHRH, CCNQ, CHMP4B, HLA-DOB, EBNA1BP2, AGRN, CASP4, ANO9, KIAA0319L, IRF7,
IL10RB, VAC14, TCIRG1, SYT12, PIGQ, TLR8-AS1, KRTAP13-1, TPRG1L, ANO7, B3GALT4, CYMP, TINCR, ZNF19, KCNJ10, LINC00901, CDC42EP2, EIF3I, SAXO5, ATL3, PARP12, CAMK2B, FAM186B, FBXW5, ESRRB, EPOR,
DMAP1, ZFAND2B, ENTREP1, ITPKA, RGR, SLC9A1, TRIM54, THEM4, LOC692247, XIRP1, LRRC18, PPP1R14D, ADAM15, LGI4, TRIP10, MYH9, TRPT1, CFAP119, ATAD3B, R3HDM4, PEF1, UBQLNL, MTF1, RUNX1, POMGNT1,
TOM1L2, KCNJ5, SLC13A3, POU6F2, CCL18, SOCS3, ECE1, CD55, GPD1, PDLIM2, CYS1, MRGPRG-AS1, RRAGC, FAM151A, PLXNB3, SH3BGRL, TAPBP, CAPNS1, MPPE1, TMEM204, STOML1, SMIM5, TMED9, GZMB, TMEM179B,
MKNK1, TNIP3, SLC66A3, TAGLN2, CYP19A1, OOEP, C1orf50, RNF19B, MT1X, CAPN1, PLEKHA4, LSM10, LOC100505841, TBC1D22A, INTS11, ARID5B, SYVN1, CASP9, ZDHHC12, CCND2, KCNJ15, SLC30A1, IFIH1, SYPL1, LOC100506497,
MYL12A, ATP6V0B, CCDC159, ARPC1B, OR5V1, NPBWR1, UROD, OSTF1, NFATC1, TRAF3IP2, CCDC186, KBTBD3, AMFR, OR10H2, MGST2, CMC2, ARRDC1, SLC17A6, MASP1, SKAP2, CDK2AP2, RSRP1, CIMIP1, LAMA3, SLC10A3,
PHGR1, TEKT3, ITGAM, TRAV8-3, MAFK, GGT5, CEBPB, ADAMTS18, CHMP2A, IL18BP, KCNK9, MT1F, OR8D1, EMC8, TRIM5, PSD2, BCL3, HES1, CBX7, ROPN1L, KLF17, STEAP4, SOHLH1, PHYHD1, CASP8,
CASP6, FAM169BP, SLC9A8, ZG16, FAM174C, KCNJ11, MOB3C, TRIM47, CPB2, SVOPL, ZBTB7B, TEX44, SH2D4A, KRT5, TANGO2, ARPC2, GSTK1, SLC23A3, SSU72, SULF1, SH3BGRL3, S100A16, ELF1, IFI30, NDE1,
ZMYND12, NUDT22, LOC441204, MC3R, PTPMT1, FURIN, BATF, RUNX2, MYF6, TIGAR, IFNA2, ZDHHC7, LRIT1, PCDHGC5, ADAMTS9-AS2, IL17F, MAP2K3, RTP3, PEBP4, CPNE5, ZNF718, PLEC, WDR1, MAJIN, FAM3A,
MGAT4B, TRAV5, CIMAP1B, DNAJB14, TAFAZZIN, ATAD3A, NLRP5, SPACA3, POU2AF2, CD82, CACNG7, SLC3A2, FLII, FNDC1, BLK, COQ6, ZFP36, MICA, VSIR, FXYD5, LOC441601, SRPK3, ABHD1, ABI1, CYP8B1,
AKNA, PRSS37, MAGEA8, TAF12, C8B, PRKCB, FFAR2, UBE2A, HMGB4, KCNJ9, CCN4, LOC100505942, KANK1, SUCNR1, SP110, PLEKHM2, DERL3, TBX15, SARDH, MIR3936HG, MYBPC2, PARP10, SP140L, HIPK3, SPAG8,
CAPN12, NXF3, BTNL8, SLC8B1, GDE1, APOD, AURKAIP1, EHBP1L1, SERINC3, MYDGF, ADCY4, PDXK, SIGLEC10, SH3TC2, SLC35F5, ADCK5, SBSN, ACADVL, AKR7A2, RIGI, IFITM10, RASAL1, MRPL13, ISG15, CHRM3,
SLC22A23, ENPP7, EPAS1, DCBLD1, LINC02912, VSIG10L, ADAM6, TRIT1, LZIC, SIGLEC6, CC2D1A, TSPEAR-AS2, HLA-G, CCM2, PRAP1, STATH

Gene set: IMR32
Human neuroblastoma, established from an abdominal mass (diagnosed as neuroblastoma) of a 1-year-old caucasian boy in 1967. (BRENDA Tissue and Enzyme Source Ontology, BTO_0000934)
